Set: Epithelial ovarian cancer
Species: Homo sapiens
Database: Enrichr library DisGeNET
Set type: genes associated with a disease
Resource: https://www.disgenet.org

Genes (1328):
NF1, XIST, RNASET2, TFAM, HSPB3, CAPNS1, BARX2, TET1, MIR27B, ROR2, TP73, RECQL, MIR708, CCN3, DDR1, RPSA, PAK1, ETS1, FOXP3, E2F1, CDCP1, INVS, ZFAS1, KLRC4-KLRK1, CSF3R,
PARK7, CLDN3, IFNA13, DVL2, BCL10, CYP2D6, KDM4B, THBS1, KRT17, DPYD, MIR212, COMMD3-BMI1, PVR, ITGB2, TNFSF9, RNF19A, OXTR, HBEGF, MIR106A, IL18, C1GALT1, CCR2, MIRLET7A3, MMP2, SOX3,
CCND2, BABAM1, TRIM28, MIR193A, IL24, GMFG, IL15, GGNBP2, FOXO3, PLAAT3, CAMKK2, CDR3, MTDH, MCPH1, PLAU, VDR, IL11, HTRA1, CSTB, MMP1, MAPK3, HOXA9, MAD2L2, TMED7, PRLR,
HPSE, PLAAT4, LGR6, CHST3, ZNF300P1, IGF2BP1, ADAM17, LILRB1, SRI, AQP1, MMP7, GABPA, PTEN, CD46, NFIC, PRSS3, FSTL1, NTRK3, IL1A, PCA3, FBXW7, APAF1, WT1, SPAG9, PGBD3,
ATOX1, EBAG9, S100A1, KLF6, TNS4, GPC6, UIMC1, MRTFA, KLK13, GALNT3, OXT, AKT1, CDK6, SPRY1, JAG1, SOX11, TBL1XR1, SORBS1, JUN, HDAC6, BRIP1, FRAS1, ADAM12, PLA2G4A, MIR205,
FANCA, INHBE, IL1B, COL15A1, ABCC2, HSD17B7, WDFY2, CALM1, ICAM1, MIR373, NFATC1, FHIT, HNF1B, MRE11, HOTTIP, MIR1307, SPINK13, MMP14, ITGAV, IGF1R, AKR1B1, PDPN, CDK14, PRKCI, CALCR,
CDKN2D, IMMP1L, MOS, HOXA10-AS, CD163, BRCA2, NECTIN2, GSTM4, ABO, SPP1, EGFR, CLDN1, JARID2, MAGEA1, PLCG1, RRAS2, CTCF, CD63, GORASP1, AR, AHCYL1, ACRBP, ATG7, CLDN7, MAPK10,
CCDC54, GPC3, CYP17A1, HOXB4, CHST15, NSF, RETN, ANXA5, PLSCR1, BCL6, BRAF, CSAG2, MIR320A, SMR3B, CSAG3, BAK1, ANGPT1, TNC, MACC1, C12orf75, SERPINE1, IL4, CCNE1, PKM, AGFG2,
ERVK-19, VCAM1, PMS2, CDX2, GMNN, NQO1, CDK4, ACTBL2, PSIP1, PCM1, CDH1, SPINK1, DUSP2, TMED7-TICAM2, TNFAIP8, FAP, HSPG2, BLMH, PPARD, CALCRL, CDKN3, ACTN4, LOX, WDTC1, CD34,
MIR182, TAT, GATA2, ACOXL, ZNRD2, MIR572, TRGV3, GPX6, DPP9, BCAR1, GRN, MIR21, IL6, GLI1, ETV5, MAPT, MT-CO1, ALK, COPS5, WASF1, DAPK1, SPARC, CD82, AHR, CSF1,
PDZRN3, FLT4, S100A6, KLK6, CSF2, CMPK1, MIR381, SPAM1, HNRNPC, BIRC5, CASP3, BBC3, SCN1A, DCTN6, OGG1, MT-CYB, NRF1, FRY, ADCYAP1R1, SGSM3, UGCG, PRDX5, RARB, TCF21, MIR150,
DIAPH3, AD14, TNFRSF11B, NANOG, PRL, CLIP1, MAP3K3, VEGFA, TUG1, GSN, TERT, HOXA11-AS, FGFR2, CDH3, HDAC10, FOS, MIR196B, KIFC1, FKBP10, RSF1, VGLL3, PHB1, PPARG, PEA15, CLDN4,
CX3CL1, DCLRE1C, CDKN2B, AKAP3, TNFRSF10C, MYC, TUBA1C, HSPD1, MUC16, DNER, FGF3, MAP3K11, ERCC4, CIB2, STK11, NEURL1, MIR145, SPRY4, POTEM, AKT3, PECAM1, STIP1, HDAC1, MIR25, FBLN5,
MIR630, MAK16, MIB1, AREG, GJA8, AKR1C1, IL7, STAT1, PDCD1, PTPN1, BAD, ID1, MUC13, SERPINB3, CT45A1, GTF2F2, ALB, CXCR2, EZH2, RALY, CARD11, MARK2, MTOR, CDC25A, ADH1A,
SOD2, RABEP2, ROS1, NACC1, SIK1B, LINC00824, TNFRSF6B, ACOT7, SRRM2, MUC20, MIR494, CENPA, THBD, MIR222, TNFSF10, NT5E, IL2, COMT, XPO1, MARCHF8, MKI67, LMX1A, PIK3CD, CCR1, ANIB1,
VIM, CD24, AHSA1, RAB3GAP2, FASN, TUSC3, KNG1, PNPLA2, KRIT1, PAF1, CDK1, KLHL1, MIR34C, CAPN13, UCN, EPOR, MIR223, WNT4, KLK5, CAMK2N1, RAD51D, DPP8, ATG9A, HLA-G, IL18BP,
LPAR2, YY1, RAG2, MIR216B, TYMS, ATAD5, WFDC2, TUBB4B, CXCL12, MTERF1, BEST1, AMBP, CDK20, RAB25, CTCFL, MIR376C, MSH3, CCAT1, CCNG1, TNFRSF13B, GP2, ELF5, SHBG, PALM2AKAP2, ABCF2,
ELK1, GHRH, CCN2, SLC13A5, SNAI1, HGF, CPOX, CEP55, PIK3R4, STAT5A, TIMM8A, CHMP4C, VEPH1, GYPC, SESN2, LIN28A, MIR130B, TBC1D9, NFKB1, CD44, MET, CD68, SIX1, HAGLR, TYRP1,
RAET1E, CTBP2, ARID1A, PVT1, DNMT1, FOLR1, STN1, PAEP, SYNE1, MIR214, UCA1, MAD1L1, TCEAL7, RAD51C, CALM3, ABCC1, ASPM, FADD, FHL5, NME1, FLT1, PTPN6, SETD1A, SERBP1, ANGPT2,
SERPINF2, MIR26B, NFKBIA, NFE2L2, CRIPTO3, ELAPOR1, KRAS, CDK2, CD59, GALT, FGFR4, KPNA2, STOML2, PFKFB4, TLR4, EDNRA, FKBP4, MXD1, PES1, EP300, AGR3, PHF13, BNC2, ERCC3, IL27,
NOTCH3, CTAA1, LHCGR, PPARGC1A, TRIM56, FOXM1, MAL, OPRPN, PTPRC, CDK7, TRAF2, FSD1L, ETS2, GOLPH3, NFIX, PON1, EPO, COL18A1, CAMK2D, NEDD9, HDAC7, MIR372, SLC25A45, CD226, REV1,
CNKSR1, BTN3A2, PR@, HPR, MLLT10, MIR199A1, EPHA2, HRAS, GNE, NAMPT, KCNH1, SELPLG, NELL2, MGAT3, ABCA1, EMSY, FOXO1, ESR2, OPCML, MUC5AC, RYK, LIN28B, PIK3R3, MT-CO2, HSF1,
MED13, INSR, GRAP2, NAPSA, CD40LG, IGF1, HGFAC, TYR, KIT, UBR5, PAPPA, CISH, MIR221, CGB5, ITGA5, DOK1, TSG101, MIR532, NUP107, FSHR, PDCD4, MPO, BTN3A1, HLA-C, GRB10,
RAB22A, FOSL1, MMS19, STAT5B, CSF3, H19, SGCG, ATP7B, ACTG1, PTGS1, MXI1, ANKRD30A, TIPARP, VTCN1, SYCE1L, BAGE, SYT1, CHAF1A, BRD7, RGS2, BRCA1, AMH, LAMA3, ISG20, TNFSF12-TNFSF13,
ME1, SETD2, TIE1, FOSB, CDKN1C, CCND1, CDKN1A, SLC3A2, POLE, CHEK1, AGTR1, HSPB2, DUSP1, ANPEP, ARHGAP24, BTG1, HEY, MIR139, RAD52, PIGF, PYCARD, CDKN1B, GSTK1, ENG, MIR491,
VASH2, ASCC1, FASLG, RAC1, ITGB1, IL33, DAB2, NQO2, NCOA3, CTHRC1, BRD4, UGT1A, DDIT3, SERPINA7, CBS, NRAS, OSMR, NLK, UBE2N, SAT1, ECE1, ABI1, XPA, IGFBP1, SUZ12,
CCNG2, IL6R, GPX1, KL, AGO1, HSP90AA1, AGER, ZBTB10, CDH5, DKK2, GNRHR, SUFU, XRCC3, MIR302B, NDE1, PSD3, MIR29B1, MUC4, CCL22, TGFB2, BDH2, EIF5A2, COL4A2, CD40, MTSS1,
EFNA1, PDIA3, IFNB1, UBE2I, MICA, SMAD7, SIRPA, SST, FUT1, STEAP1, SMARCB1, NME2, TXN, ACVR1C, HNRNPDL, GRP, ESRRA, PSMG1, SURF6, ERLNC1, CASP14, MIR106B, CATSPERZ, HOTAIR, DDC,
TNFRSF10B, MAPK9, TLX2, ALDH2, SLC31A1, WWOX, PRSS1, IL17RB, MIR210, PCNA, XDH, TRIM27, KLK15, SNCAIP, BMI1, NFYA, TRIM2, EGF, NTN1, HIF1A, SP1, TWIST1, IMPA1, RELA, AIMP2,
MKS1, CRP, LNCR1, REG4, CSH2, ALCAM, SRC, AQP5, MAD2L1, MYLIP, KDM3A, PGRMC1, RARG, FOLR2, SLC2A4, HSD17B12, SYF2, SCARA3, SOX6, ARRB1, BMP4, ERBB2, MIR200B, ANKLE1, MID2,
EGR1, GCLM, EHF, KPNB1, HYAL1, TEK, DDX4, MIR490, MSH2, TRB, GNL3, MIR1246, STAT3, PWAR1, BCAM, ANXA4, S100A7, KRT8, GOLPH3L, MSI1, PSMD9, CD80, RUNX3, SH2D4B, IBSP,
KLK10, ALDH5A1, DKK3, NEUROD1, SET, MAPK14, CTAG1B, TWNK, HOXA10, BAX, VHL, PAX2, ELAVL1, CSH1, TRBC1, GNA12, KDR, PTGS2, PLA2G6, MIR200A, NGF, FAS, IL2RA, SLC4A11, CCL5,
DMD, CD55, PLAGL1, KDM5B, MIR19A, MSH6, VAV3, MDM2, KSR1, CFLAR, HK2, BMP2, MAP2K1, CHKA, ERCC1, PLB1, DIRAS3, MMP13, LOC102724560, HFE, PIWIL1, XCL2, EFEMP2, SLPI, ZFP36L1,
PPP1R11, HMGA2, SOHLH2, NOLC1, ARF4, UBE2C, PDCD6, CDC7, PTBP1, ING4, DLEU1, BAG3, LIPB, PARP1, LRPPRC, SMAD4, MIR147B, NFKBIB, SENP3, TGFB1, TIMP2, BHLHE22, RASSF1, PLG, CHUK,
SDF4, DNAJC15, COX5A, NR1I2, MIR141, GPR4, MTUS1, FOLR3, MUC6, ABL1, EPHB2, CALCA, MLXIP, MAP2K4, MUC2, ATG2B, TRBV16, FOXP1, SDC1, SEMA6A, MIR30A, FSD1, PDXP, FOXA1, CLEC7A,
LEP, TACSTD2, ARHGAP27, SRSF3, PDHX, PTOV1, CSF1R, SPRY2, ILK, SLC22A3, PTCH2, MIRLET7B, NME1-NME2, DLC1, XIAP, IL13, RAD51B, MIR200C, NTRK1, ATP1B2, PPP4R3A, TWSG1, TGM2, DPH1, MIR133B,
APC, SIRT1, CYP1A1, HMGB1, EEF1B2P2, REL, IL10, L1CAM, PPAT, MIR199A2, PLRG1, HDGF, STMN1, CPE, NDC80, VCP, PTCH1, CDKN2A, CXCR4, MPG, PIK3C3, ATG3, CDKN2B-AS1, SOD1, IQGAP1,
GALNT6, RAB3GAP1, NUCKS1, SMAD2, GSTM2, MCL1, KLRK1, KAT5, FEN1, ROR1, CRISP2, DICER1, NEFH, PGR, ADIPOR1, NHERF1, TAB1, FCGRT, TGFBR2, PITX2, DHDDS, PLA2G2A, VGF, MUC1, CAMKMT,
FN1, HSD17B13, NOTCH1, SLC9A9, HSPB1, AURKB, CAV1, TTC28, PTPA, CD86, CHGB, RACK1, HLA-DRB1, CASP8, ABCG2, WASF3, PAX8, KLF8, PRR34, PROM1, LPA, MMP9, TSC1, WNK1, TNFSF12,
CKB, ALOX12, TAFAZZIN, ADAM10, MDM4, MBD2, PPP1R1A, SYTL2, HMGA1, NGFR, HTC2, WT1-AS, FGF2, PPP1R2C, CS, NR3C1, TP53, CXCL8, HPGDS, DOC2A, MIR34B, GPC5, MLLT11, NRP1, DKK4,
BCL2L1, TP53BP1, TOR2A, ERVK-11, CETN1, MIR146A, SCGB2A2, CRH, PRB2, IL2RG, HSPA14, MYLK3, CLU, IP6K2, GPER1, EPHX1, ERBB4, EFEMP1, BCAT1, HOXD10, STIL, POU5F1, TNF, RMDN3, PRSS2,
EDN1, IFNA1, MIR186, DPP4, EHMT2, BOD1L1, GCLC, RRM2, APOBEC3B, ZMYND10, ITM2A, MIR299, CTNNB1, RMDN2, F3, ADH4, CALM2, RGS5, ST14, MRC1, ELP1, GNAS, YAP1, TRIM42, ESRP1,
PLK2, MEG3, FUT2, TGFBR1, SYNPO2, SLC31A2, DCC, PPP1R12A, CD3E, GSTP1, MIR509-1, RBMS3, MIRLET7I, MIR629, PLEKHM1, CCNE2, EEF1A2, YWHAZ, IL17D, SPHK1, STOM, SYK, LGALS1, MIR204, COX8A,
HORMAD1, MIR93, ANGPTL4, PTP4A2, ERBB3, IFI27, UQCRFS1, RBM45, TOP2B, ELF3, AKT2, MIR3064, CAT, CAP1, PTP4A3, FOXQ1, TOP2A, SMC3, KLK7, XRCC2, CXCL1, PIK3CB, PDGFRA, AURKA, POTEKP,
CHPT1, ACTG2, ANXA2, PRSS55, PIK3CA, ASS1, IL6ST, CDK12, F2RL1, BRD2, CTAG2, SPA17, RB1, BSG, STAG3, JAK2, SPRY4-IT1, ERVK-9, FRA7G, SLC52A2, SIK1, MIR506, CCL18, PRPF31, ANG,
EZR, ADM, CLIP2, KRT18, MAPK1, ATM, FCGR3A, ARHGEF7, MIR29B2, ETV4, KLK9, LAMP3, MSX2, MYD88, PDIK1L, NEK10, NECTIN4, KEAP1, SLCO6A1, RHOA, RBL2, MIR134, PLA2G1B, HCCS, PTPRZ1,
CD274, B2M, IFNG, MARCHF1, MECOM, ZIC2, FGF13, CLIC1, MAP2K7, ZEB1, BLVRB, MAP2K6, STUB1, ABCB1, SLC46A1, MIRLET7E, CDC42, KLK14, HAS1, RSPO1, SCGB2A1, MYDGF, GSTT1, SLC12A9, F2R,
KLK4, SPZ1, SERPINB5, ABCB6, CREB1, SNCG, COL11A2, CLPTM1L, CALR, PTK2, CCNB1, MNX1-AS1, AFDN, TICAM2, SERPINB6, MOAP1, MYH2, VEGFC, LMLN, IGFBP7, CX3CR1, ALOX15, MAPK8, FCGR2A, GTF2F1,
RUNX2, LPAR3, MLH1, POMC, MIR338, ABCA2, MIR455, SOX7, SLC13A2, MTX1, SYBU, BIRC3, KLK11, SRY, TMPRSS3, BARD1, PPM1D, KLK3, IL1RN, CIB1, KIF1B, RUNX1, NEU1, INTS2, GNRH2,
PNO1, GSTM1, FST, LINC00092, SRPK1, LNPEP, SKAP1, FRAT1, TGFA, HDAC3, SFRP4, CTAG1A, RMDN1, HDAC9, BTG3, RASSF7, ITK, MCM2, KLK1, ST3GAL5, ALDH1A1, CRIPTO, SNCAIP-AS3, SOX2, CTR9,
VTN, TGFBI, MIR429, NBR1, ITGAM, ALDH1A2, SNAI2, RGS4, BCL2, BPIFC, IGFBP3, PIK3CG, EPCAM, GALNT1, PTN, PTP4A1, RGPD2, ZFYVE9, MIR23B, SALL2, CARM1, MIR640, SLC39A11, SEMG1, CCL2,
ESR1, TCF3, SIRT2, URI1, ROCK1, SRGAP1, BECN1, NAT2, BST1, RHOC, IGF2, SOCS1, CD276, CHEK2, TYMP, DHFR, DLX1, MIR10B, CRK, MIR27A, NRP2, SERPINA3, AMHR2, CCR7, TRBV20OR9-2,
GRHL2, MIR34A, HM13, CBLIF, SOAT1, MIR211, SHMT1, KRT5, S100A4, BUB1B, CHI3L1, HACD1, XCL1, ZEB2, WNT5A, SULT1E1, ERCC6, ERCC2, ADRA1D, POLDIP2, KLK8, CD247, GADD45A, WWTR1, AGO2,
DIABLO, MSLN, IRF1
